# Merlob syndrome

Organism: Homo sapiens
Source: Enrichr library Rare Diseases AutoRIF ARCHS4 Predictions
Set type: genes associated with a disease
Resource: https://amp.pharm.mssm.edu/geneshot/

Genes (200):
OTX2, DNAL1, PTBP2, LRRN1, RP11-617J18.1, SHISA2, TMEM41B, AS3MT, NR6A1, RSF1, MIXL1, ZNF347, MRPL42, METTL2A, SNRPD1, MARCKSL1P2, SALL4, PCDHB1, ARHGEF26, IQCK, ZNF714, COPS9, BTBD7P1, SOX1, ARID2,
CRB2, ENAH, EIF4E, PRDX2, AGO1, NOG, CNTNAP2, ZNF121, CCDC150, IGDCC4, COL9A1, FAM124A, MARVELD2, FAM227A, MAP1B, ATRX, GJD2, ZNF286B, EFS, ZNF423, NHSL1, NKAIN1, FZD3, PAFAH1B2, KIAA1958,
RP11-354K4.1, CMB9-22P13.1, RNF122, MFAP2, RP5-928E24.4, CTD-2521M24.4, SRGAP3, CDH6, ZFHX4, BMPR1B, OTX1, TRA2A, ZNF891, ZIC5, TMTC3, MYEF2, EMX2, FAM161A, SLITRK5, DYNLT2B, NIFKP4, BEX3, CBX5, RPAIN, TCF7L1,
CPEB1, HMGN3, SCUBE1, TRIM59, GLI3, SLC30A7, FGF8, IFT22, MEX3A, ZNF688, CPT1C, LHX2, SDK2, SALL2, MTF2, RND2, VANGL2, YWHAE, ZIC1, SLC60A2P1, EFNA5, LRTM1, PAN3, HNRNPA1P40, SERF1A,
TCTN2, RPLP0P2, CEP41, COL4A6, SLIT2, PAAF1, CHD7, ALDH7A1, ZNG1E, RP11-628J14.1, CTC-359D24.3, RP11-24B13.2, PLAG1, SKA2, FANCD2, PLEKHA5, HAUS1, FEZF2, ZNF793, PARD6B, FIGN, CDH2, CNR2, RP11-358L22.2, RP3-499B10.3,
ZNF462, RP11-484L7.1, SPATA17, RNFT2, ZBTB8B, RP11-111M22.2, DENND2A, PRTG, PPIL6, SUZ12P1, DACH1, RP13-93L13.2, CSRP2, RP11-154D6.2, SANBR, LSM12, WNK3, DHX36, SENP5, TMSB15A, C17orf75, MIR1915HG, DRAXIN, ANP32E, SHOX,
MTHFD2P1, TSLIG1, DNMT3A, SFT2D3, ADNP, CFAP92, GAN, CA14, HTATSF1P1, CFDP1, SKIL, BOC, IMMP1L, TSPAN6, ZNF738, BPHL, ARL3, TMEM170A, MDK, SLC39A10, PDZD7, RIC3, TMEM68, ZBTB8A, ZNF557,
ZNF521, MAPK1IP1L, SAG, GTF2IP1, ZNF286A, CXADR, SOX2, WASF3, ZNF618, MIX23, LYRM4, RP11-229P13.2, NTNG1, SKIDA1, RAD52, TMEM98, DAAM1, IL17RD, TRIM45, LIPH, STRN3, MID1, LYPD4, TLK1, RP11-473P24.2
